Regulator (lncRNA or gene): NONHSAT069381
Species: Homo sapiens
Database: LncTarD

Positively regulated targets (1):
- mCASP3: Aging, ceRNA(miR-124-5p), apoptosis process(+); PMID 34336120
